Organism: Homo sapiens
Source: Harmonizome dataset GO Biological Process Annotations 2025
Set type: biological process
Association: gene-biological process associations from curated gene annotations
Measurement: association by literature curation

Genes (14):
- ZFHX2 (zinc finger homeobox 2)
- PIRT (phosphoinositide interacting regulator of transient receptor potential channels)
- ACP3 (acid phosphatase 3)
- OPRPN (opiorphin prepropeptide)
- TMEM100 (transmembrane protein 100)
- GPR171 (G protein-coupled receptor 171)
- SMR3B (submaxillary gland androgen regulated protein 3B)
- SMR3A (submaxillary gland androgen regulated protein 3A)
- TAC1 (tachykinin precursor 1)
- SPX (spexin hormone)
- MGLL (monoglyceride lipase)
- TAC4 (tachykinin precursor 4)
- CCL3 (C-C motif chemokine ligand 3)
- F2R (coagulation factor II thrombin receptor)

Gene list: regulation of sensory perception
Any process that modulates the frequency, rate or extent of sensory perception, the series of events required for an organism to receive a sensory stimulus, convert it to a molecular signal, and recognize and characterize the signal. (Gene Ontology, GO_0051931)
Link: http://amigo.geneontology.org/amigo/term/GO:0051931
